CCL2 (Homo sapiens): relations recorded in curated interaction databases

CCL2 interacts with ACKR1 (BioGRID/HPRD) [PMID 13679391]; ACKR2 (HPRD) [PMID 9364936]; ACKR4 (DIP/HPRD) [PMID 10734104]; ATF2 (BIND) [PMID 15546613]; BCL6 (BIND) [PMID 15531890, 15577913]; CCL11 (IntAct/BioGRID) [PMID 28381538]; CCL13 (BioGRID) [PMID 28381538]; CCL15 (IntAct/BioGRID) [PMID 28381538]; CCL26 (IntAct/BioGRID) [PMID 28381538]; CCL4 (BioGRID) [PMID 28381538]; CCL4L1 (IntAct/BioGRID) [PMID 28381538]; CCL4L2 (IntAct/BioGRID) [PMID 28381538]; CCL5 (IntAct/BioGRID) [PMID 28381538]; CCL8 (IntAct/BioGRID) [PMID 28381538]; CCR1 (DIP/HPRD) [PMID 8631787, 9115216]; CCR10 (HPRD) [PMID 9364936]; CCR2 (IntAct/DIP/HPRD) [PMID 8530354, 9115216, 9169459, 9312096, 9336350, 10488147 and 4 more]; CCR3 (BioGRID) [PMID 8642344]; CCR5 (DIP/HPRD) [PMID 10477718]; CDC45 (BioGRID) [PMID 21383955]; CDC6 (BioGRID) [PMID 21383955]; CTNNB1 (BIND) [PMID 15304487]; CTTN (IntAct) [PMID 26490115]; CXCL13 (IntAct) [PMID 28381538]; CXCL17 (IntAct/BioGRID) [PMID 28381538].
CCL2 interacts with CXCL8 (IntAct/BioGRID) [PMID 28381538]; CXCL9 (IntAct/BioGRID) [PMID 28381538]; E2F1 (BIND) [PMID 10766737, 11799066, 11799067]; E2F2 (BIND) [PMID 10766737]; E2F3 (BIND) [PMID 10766737]; E2F4 (BIND) [PMID 10766737, 11799066, 11799067, 15525513, 15782160]; ESR1 (BIND) [PMID 15304487]; ETS2 (BIND) [PMID 12637547]; JUN (BIND) [PMID 15546613]; MBD2 (BIND) [PMID 14633992]; MCM2 (BioGRID) [PMID 21383955]; MCM3 (BioGRID) [PMID 21383955]; MCM7 (BioGRID) [PMID 21383955]; MET (IntAct) [PMID 35405500]; MMP1 (HPRD) [PMID 12149192]; MMP3 (HPRD) [PMID 12149192]; MMP8 (HPRD) [PMID 12149192]; NCOA3 (BIND) [PMID 15788656]; NCOR1 (BIND) [PMID 15531890, 15788656]; NCOR2 (BIND) [PMID 15531890]; ORC2 (BioGRID) [PMID 21383955]; ORC4 (BioGRID) [PMID 21383955]; PCNA (BioGRID) [PMID 21383955]; PF4 (IntAct/BioGRID) [PMID 28381538]; PROM1 (IntAct) [PMID 23084749].
CCL2 interacts with RBL2 (BIND) [PMID 10766737, 15525513, 15861133]; RIGI (BioGRID) [PMID 32513696]; RNF4 (IntAct/BioGRID) [PMID 32296183]; SLC16A2 (BioGRID) [PMID 32296183]; SLC22A1 (BioGRID) [PMID 31318583]; SLC22A2 (BioGRID) [PMID 31318583]; SRC (BIND/IntAct) [PMID 15788656, 35405500]; TAF1 (BIND) [PMID 15988478]; TMX2 (IntAct/BioGRID) [PMID 32296183]; VCAN (BioGRID/HPRD) [PMID 11083865]; WASF2 (IntAct) [PMID 26490115]; XCL2 (BioGRID) [PMID 28381538].